Kinase: TYK2 (tyrosine kinase 2)
Species: Homo sapiens
Database: KEA3, PTMsigDB library
Content: substrates from PTMsigDB

Substrates (5):
- IFNAR1 (interferon alpha and beta receptor subunit 1)
- RACK1 (receptor for activated C kinase 1)
- SIVA1 (SIVA1 apoptosis inducing factor)
- STAT3 (signal transducer and activator of transcription 3)
- TYK2 (tyrosine kinase 2)
